# 20-aldehyde-leukotriene B4 20-monooxygenase activity

Organism: Homo sapiens
Source: Gene Ontology annotations
Aspect: molecular function
Evidence codes: EXP inferred from experiment; IDA direct assay; IEA electronic annotation; TAS traceable author statement

Catalysis of the reaction: 20-oxo-leukotriene B4 + O2 + reduced [NADPH-hemoprotein reductase] = 20-carboxy-leukotriene B4 + 2 H+ + H2O + oxidized [NADPH-hemoprotein reductase].

Genes annotated directly (2):
- CYP4F2 (cytochrome P450 family 4 subfamily F member 2): enables, TAS
- CYP4F3 (cytochrome P450 family 4 subfamily F member 3): enables, EXP PMID:9675028; IDA PMID:9675028; TAS; IEA

Identifier: GO:0097259
Parent terms: is a monooxygenase activity
